# BIOCARTA_CB1R_PATHWAY

Organism: Rattus norvegicus
Source: MSigDB C2, Enrichment Map gene sets
Note: members projected from human orthologs

Genes (6):
Baat Cnr1 Cnr2 Pld1 Pld2 Pld3
